Organism: Homo sapiens
Source: Harmonizome dataset COSMIC Cell Line Gene Mutation Profiles
Set type: cell line
Association: gene-cell line associations by mutation of gene in cell line
Measurement: gene mutation by data aggregation

Genes (470):
PIP5K1B, NXF1, TARS3, SLC67A1, UTP20, RAD54L2, PCDHGB3, GCA, KRT1, PIK3CA, LPO, DPYSL4, CHST12, TDRD5, ANKRD62, HDAC9, IFT172, PDE4C, PCDHGA12, MOGS, SCARF1, FOXR1, ACLY, ASS1, FERMT1,
EFR3B, LAMC2, AVIL, CEP55, PSAPL1, KMT2C, MUM1, SQLE, ANKHD1-EIF4EBP3, SBNO2, ACIN1, HMGCLL1, PKD1, DNAH17, GLIPR2, RUNX2, USP7, PRKCD, FBXO4, MTERF2, CHRNE, MEP1B, OR1E2, DST, TOP2A,
SAMHD1, DHX37, LAMP1, CACNA2D3, TMEM63B, SLC15A1, ANKRD30B, MKI67, WDR87, RSBN1, MED14, SENP5, PEG10, OMD, CNTN6, CUL5, ANKS1B, OR52K1, CHRM3, NIBAN3, NFRKB, OSBPL3, TP63, BOD1L1, SLC36A1,
SKIL, BAZ2B, OR56A1, FBXL6, PRSS1, KIF3B, IGSF3, SIPA1L2, TDRD1, GPR179, DOK1, HUWE1, ADD2, EIF2A, KCND3, ZNF862, STOML2, GAPVD1, EEF2K, PCDH15, BHMT, ANPEP, UBN2, SPNS2, GPR12,
ANKRD31, NOTCH4, LRP1, RGS6, SLC15A5, CMTM1, ZNF606, NHERF1, ODAD1, CLTC, CCDC144A, HAP1, EMC1, URB2, ITGA4, FAM76A, GIT1, SAMD14, CAPRIN2, RALGAPB, SLC26A6, KCNK10, KRT25, PRDM5, COG7,
DIDO1, KMT2E, MED13, FAT2, SLITRK3, CCDC144BP, LRP1B, AMY2B, IFT70A, PLIN3, TACR3, OR9A4, WAS, OTOP3, RND3, ADCY9, POLR1F, PGBD2, SHANK2, LCT, TSPYL4, CTCF, OR2H1, CALHM1, TSHZ2,
PANX3, DDX4, ZBTB40, UBA1, NUDCD1, TRIM16, ZNF382, CCDC40, UNC79, CYP2D6, LGMN, WNK4, HLA-B, DNAH11, ZMPSTE24, ZPLD1, RPF1, VPS13C, RBM39, RNF220, NOTCH1, APOL3, OR52M1, APOF, FSTL5,
PTPRM, CATSPER2, PHF2, IQGAP3, LBR, PTPRS, DAZAP1, CEP76, ANKRD30A, KRABD3, LTBP3, ZNF248, ZNF618, OR51G2, SLC6A2, EIF2D, CYP2J2, TPM2, CA6, GPR32, MYO18B, EIF4G2, ANAPC1, TNFRSF10A, SLC7A13,
UTRN, DNAJB5, MTHFD2L, ABCC10, MYO3A, WDR48, SLC18A2, SSH3, ABCD4, RDH12, NUP98, ANKLE1, TACC3, SLC43A2, PCOLCE, HSPA5, CMYA5, HSD17B12, CTH, TUBGCP6, NPHP3, ATR, TNRC6B, GPKOW, PLPP1,
AEBP1, PREX1, PTGDR, DLGAP2, SCUBE3, ADGRV1, PRKCG, ADCY6, DRC7, ASPH, NHSL1, PTPRC, KIAA2013, TOMM34, COL14A1, SLC25A15, CHRNA7, H2AZ1, SLC12A3, WFDC10B, ZNHIT2, CSE1L, PLIN5, HLA-A, GTF3C1,
NBPF14, ADGRL4, PAK5, ELAVL4, PARP12, VDR, AKAP8, EXOSC2, ANKIB1, HNRNPL, SYN3, DNAJA2, TUBAL3, SZT2, IRF5, SLC22A12, MBD3L3, TTN, NUP42, ADSS2, REV1, ANXA11, HRH4, ZNF471, PLEKHA5,
CASP8, NCKIPSD, TUBB8, LPL, AMPD2, SH2B2, ITLN2, AKR1E2, DCAF13, SLC71A2, HTT, ABCA7, SCRT1, FEZF1, CDHR5, RPL10L, TENM2, CER1, ZNF607, WDR27, ZNF610, TNIP3, SPOP, CLCN1, DYNC1H1,
GPX5, PBRM1, TP53, TAF6L, AIM2, AKAP10, OR4C12, ZNF326, BRINP3, LETM2, ANO8, IMPA2, KMT2D, PLEKHH1, PROK2, TMCO4, CARD14, PTGS1, SULT4A1, LRRK1, SPHKAP, ESR2, NKD2, RFX2, COPS6,
DLGAP4, RBKS, UBE2R2, CAPN7, RPL8, FAM187B, EDC3, TTC31, RBM28, RMND5B, EGFR, STK36, POTEF, TRO, OR4C13, KRT6A, OR4Q3, CNTNAP3B, FRMPD1, PGGHG, MYH1, THADA, EP400, IL17RD, TRHDE,
SASH3, CNTN5, PTPRN2, ABT1, CELF2, SETD1A, ARL1, PCDHB10, SOS1, CACNA1S, LAMA3, KRABD5, SDK1, THBS4, RAB20, MASTL, ZNF423, CNN1, DOCK1, DDX54, REV3L, DNAH7, ELK4, GTF2IRD1, DDX51,
SRCAP, PMFBP1, VAV3, MUC2, WFDC13, PLEKHH3, CCKBR, SYN2, LTA4H, TLR5, SYCP2, ZNF709, HIVEP1, BCORL1, SRGAP1, TTC7B, LIMCH1, PELP1, INHBC, WNT5B, CYP3A7, ALPK1, JARID2, ARFGEF2, GHDC,
LOXL4, NUP93, DNAH9, GABBR1, GBP2, CLIP1, OR51F1, EFCAB7, RFNG, RTF1, PGBD3, APOBR, EPHX2, RFPL4B, CEMIP, PPP2R3A, GLE1, CLCN2, TAS1R1, BAG4, PSME4, UGDH, HSPA4L, CTNND1, PRX,
SRPK2, ARID1A, ANKHD1, AP3D1, ZNF365, TIE1, ACTBL2, ARHGAP35, TCEA3, HMCN1, ADAMTS3, CDKN2AIP, P3H3, ARRDC5, GPAM, LPIN1, PCSK1, PAXBP1, OTOA, MAGEB17, PPP1R7, TMEM143, MTBP, FLG, OR3A1,
CERT1, STRN, UCKL1, GPR108, ADGRB1, ARMC5, ZSCAN5A, ZNF460, CDH11, C2CD2, KPRP, KTN1, SERPINA1, TMC2, NXPH3, MRPL24, CAPN1, MTMR9, TMEM219, ASB5

Gene list: A388
